regulation of cytoplasmic translation
Nakaseomyces glabratus CBS 138, Gene Ontology annotations

Any process that modulates the frequency, rate or extent of cytoplasmic translation.

Identifier: GO:2000765
Parent terms: is a regulation of translation
Regulates: regulates cytoplasmic translation
Child terms with annotated genes: regulation of cytoplasmic translational initiation (5); regulation of cytoplasmic translation in response to stress (4); positive regulation of cytoplasmic translation (1)
Aspect: biological process
Evidence codes: IEA electronic annotation

Genes annotated directly (1):
- ASC1 (40S ribosomal protein RACK1 ASC1): acts upstream of or within, IEA

Further genes annotated to more specific terms (6):
CAGL0M08844g CAGL0L02915g CAGL0D01826g CAGL0F00495g GCN2 HOG1
